Wigglesworthia glossinidia endosymbiont of Glossina brevipalpis: curated Gene Ontology annotations
Source: UniProt-GOA
Evidence codes: ISS sequence or structural similarity

diamine N-acetyltransferase activity (molecular function, GO:0004145)
- speG (Spermidine N(1)-acetyltransferase): enables, ISS

magnesium ion binding (molecular function, GO:0000287)
- speG: enables, ISS

protein homodimerization activity (molecular function, GO:0042803)
- hemF (Oxygen-dependent coproporphyrinogen-III oxidase): enables, ISS

transaldolase activity (molecular function, GO:0004801)
- tal (Transaldolase): enables, ISS

polyamine catabolic process (biological process, GO:0006598)
- speG: involved in, ISS

cytoplasm (cellular component, GO:0005737)
- sdhE (FAD assembly factor SdhE): located in, ISS
- speG: located in, ISS

plasma membrane (cellular component, GO:0005886)
- mscS (Small-conductance mechanosensitive channel): located in, ISS
- corA (Magnesium transport protein CorA): located in, ISS
